embryonic hemopoiesis
Homo sapiens, Harmonizome dataset GO Biological Process Annotations 2015

The stages of blood cell formation that take place within the embryo. (Gene Ontology, GO_0035162)

Link: http://amigo.geneontology.org/amigo/term/GO:0035162
Set type: biological process

Genes (24):
FLT3LG, GATA1, GATA3, HIF1A, IL3, KAT6A, KDR, KIT, KITLG, KLF1, KMT2A, LMO2, MED1, PBX1, RUNX1, SH2B3, STK3, STK4, TAL1, TGFBR2, THOC5, TNRC6C, TPO, ZFPM1
